# transferase activity

Organism: Candida parapsilosis CDC317
Source: Gene Ontology annotations
Aspect: molecular function
Further genes annotated only to more specific terms: 406
Evidence codes: IEA electronic annotation

Catalysis of the transfer of a group, e.g. a methyl group, glycosyl group, acyl group, phosphorus-containing, or other groups, from one compound (generally regarded as the donor) to another compound (generally regarded as the acceptor). Transferase is the systematic name for any enzyme of EC class 2.

Genes annotated directly: enables, IEA (8):
- HEM1 (5-aminolevulinate synthase)
- MCT1
- CPAR2_700460 (tRNA-5-taurinomethyluridine 2-sulfurtransferase)
- FAS1 (tetrafunctional fatty acid synthase subunit)
- TPT1 (tRNA 2'-phosphotransferase)
- CPAR2_503450 (mitochondrial 54S ribosomal protein uL2m)
- HIS5 (histidinol-phosphate transaminase)
- MCD4 (mannose-ethanolamine phosphotransferase)

Identifier: GO:0016740
Parent terms: is a catalytic activity
Child terms with annotated genes: transferase activity, transferring one-carbon groups (51); acyltransferase activity (84); glycosyltransferase activity (57); transferase activity, transferring alkyl or aryl (other than methyl) groups (21); transferase activity, transferring nitrogenous groups (10); transferase activity, transferring phosphorus-containing groups (179); transferase activity, transferring sulphur-containing groups (5)
